Organism: Rattus norvegicus
Source: Gene Ontology annotations
Aspect: biological process
Evidence codes: IBA biological aspect of ancestor; IEA electronic annotation; IMP mutant phenotype; ISO sequence orthology

Genes annotated directly (3):
- Nrp1 (neuropilin 1): involved in, IEA; ISO
- Lrp5 (LDL receptor related protein 5): acts upstream of or within, ISO | involved in, IMP PMID:32833527
- Fzd4 (frizzled class receptor 4): acts upstream of or within, ISO | involved in, IBA; IEA; ISO

Genes annotated directly: acts upstream of or within, ISO (5):
- Rhoj (ras homolog family member J)
- Arhgef15 (Rho guanine nucleotide exchange factor 15)
- Ndp (norrin cystine knot growth factor NDP)
- Clic4 (CLIC family member 4)
- Slc4a7 (solute carrier family 4 member 7)

Further genes annotated to more specific terms (3):
- Col4a1 (collagen type IV alpha 1 chain)
- Cyp1b1 (cytochrome P450, family 1, subfamily b, polypeptide 1)
- Lama1 (laminin subunit alpha 1)

GO term: retina vasculature morphogenesis in camera-type eye
The process in which the vasculature of the retina is generated and organized.
Identifier: GO:0061299
Synonyms: retinal vasculature morphogenesis
Parent terms: is a anatomical structure morphogenesis; part of retina vasculature development in camera-type eye
Child terms with annotated genes: retinal blood vessel morphogenesis (6)
